axon hillock
Xenopus tropicalis, Gene Ontology annotations

Portion of the neuronal cell soma from which the axon originates.

Identifier: GO:0043203
Parent terms: is a cellular anatomical structure; part of axon; part of neuronal cell body
Aspect: cellular component
Evidence codes: IBA biological aspect of ancestor

Genes annotated directly (1):
- map2 (microtubule associated protein 2): is active in, IBA
